Phenotype: decreased protein-RNA interaction
Species: Schizosaccharomyces pombe
Database: PomBase single-locus phenotype annotations
Description: A molecular function phenotype in which an interaction between a protein and RNA is decreased. One of the relevant gene products may be encoded by the mutated gene, or both the RNA and protein may be encoded by genes other than the mutated one.
Identifier: FYPO:0002134
Synonyms: decreased RNA binding; decreased RNA-protein interaction; reduced RNA binding
Parent terms: is a abnormal protein-RNA interaction
Child terms with annotated genes: decreased poly(A) RNA binding (3); decreased GU repeat RNA binding (1); decreased poly(U) RNA binding (2); decreased centromeric transcript binding (2); decreased intron acceptor binding (1)

Genes whose perturbation gives this phenotype (32):
- bmc1 (Bin3 family regulator): bmc1delta (deletion, gel electrophoresis) PMID:37403782
- ccq1 (shelterin complex HEAT repeat subunit Ccq1): ccq1delta (deletion, Western blot assay) PMID:29422503
- cdc4 (myosin II light chain cdc4): cdc4-M1M2 (nucleotide_mutation, Not assayed or wild type, transcript expression level) PMID:19279143
- clr4 (histone lysine H3-K9 methyltransferase (Suv39) Clr4): clr4-IDR-Mut3 (amino_acid_mutation, Not assayed or wild type, Electrophoretic mobility shift assay data) PMID:40923761; clr4-IDR-Mut2 (amino_acid_mutation, Not assayed or wild type, Electrophoretic mobility shift assay data) PMID:40923761; clr4-IDR-Mut1 (amino_acid_mutation, Not assayed or wild type, Electrophoretic mobility shift assay data) PMID:40923761; 1 more
- cwf10 (GTPase Cwf10): cwf10-1 (amino_acid_mutation, Not assayed or wild type, Co-immunoprecipitation experiment) PMID:42420319
- dcp2 (mRNA-decapping complex catalytic subunit Dcp2): dcp2-K234A (amino_acid_mutation, Not assayed or wild type, Other) PMID:18280239; dcp2-K234A,K235A (amino_acid_mutation, Not assayed or wild type, Other) PMID:18280239; dcp2-K235A (amino_acid_mutation, Not assayed or wild type, Other) PMID:18280239; 3 more
- dcr1 (dicer): dcr1delta (deletion, gel electrophoresis) PMID:24095277
- erh1 (protein erh1): erh1-I11R,L13R (amino_acid_mutation, Not assayed or wild type, quantitative PCR) PMID:31974447
- lkh1 (dual-specificity): lkh1delta (deletion, Co-immunoprecipitation experiment) PMID:17612531
- mei2 (RNA-binding protein Mei2): mei2-F644A (amino_acid_mutation, Ectopic, gel electrophoresis) PMID:40185772; mei2-F644A (amino_acid_mutation, Overexpression, quantitative PCR) PMID:33536434
- mmi1 (YTH family RNA-binding protein Mmi1): mmi1-R351E (amino_acid_mutation, Not assayed or wild type, Western blot assay) PMID:28765164; mmi1delta (deletion, Co-immunoprecipitation experiment) PMID:42420319; mmi1-R381E (amino_acid_mutation, Not assayed or wild type, Western blot assay) PMID:28765164; 2 more
- mrh5 (RNA helicase): mrh5-D261A (amino_acid_mutation, Not assayed or wild type, quantitative PCR) PMID:38499152
- mtf2 (translation protein): mtf2delta (deletion, quantitative PCR) PMID:38499152
- nrd1 (RNA-binding protein Nrd1): nrd1-T40D,T126D (amino_acid_mutation, Not assayed or wild type, transcript expression level) PMID:19279143
- pek1 (MAP kinase kinase Pek1): pek1-DD (amino_acid_mutation, Overexpression, transcript expression level) PMID:19279143
- pof8 (LARP7 family RNA-binding protein Pof8/Lar7): pof8-F2R (amino_acid_mutation, Not assayed or wild type, Electrophoretic mobility shift assay data) PMID:33378677; pof8-R343A (amino_acid_mutation, Not assayed or wild type, Electrophoretic mobility shift assay data) PMID:33378677; pof8delta2-10 (partial_amino_acid_deletion, Not assayed or wild type, Electrophoretic mobility shift assay data) PMID:33378677; 12 more
- puf3 (pumilio family RNA-binding protein Puf3): puf3-Y449A/Y671A (amino_acid_mutation, Not assayed or wild type, Enzyme assay data) PMID:30601114
- rnc1 (RNA-binding protein Rnc1): rnc1-G110D (amino_acid_mutation, Not assayed or wild type, gel electrophoresis) PMID:12931193; rnc1-G337D (amino_acid_mutation, Not assayed or wild type, gel electrophoresis) PMID:12931193; rnc1-G195D (amino_acid_mutation, Not assayed or wild type, gel electrophoresis) PMID:12931193; 1 more
- seb1 (poly(A)site selection protein Seb1): seb1-F487A (amino_acid_mutation, Not assayed or wild type, Other) PMID:28367989
- sme2 (ncRNA): sme2-5' (partial_nucleotide_deletion, Not assayed or wild type, gel electrophoresis) PMID:24920274
- snR107: snR107-ASE2mut (nucleotide_mutation, Not assayed or wild type, gel electrophoresis) PMID:40185772; snR107-kloopmut (nucleotide_mutation, Not assayed or wild type, gel electrophoresis) PMID:40185772
- ssb1 (DNA replication factor A subunit Ssb1): rad11-D223Y (amino_acid_mutation, Not assayed or wild type, Chromatin immunoprecipitation experiment) PMID:22354040
- sty1 (mitogen-activated protein kinase Sty1): sty1delta (deletion, Co-immunoprecipitation experiment) PMID:17612531
- swi6 (heterochromatin (HP1) family chromodomain protein Swi6): swi6-KR25A (amino_acid_mutation, Not assayed or wild type, Electrophoretic mobility shift assay data) PMID:22683269
- ter1 (ncRNA): ter1-A1060U (nucleotide_mutation, Not assayed or wild type, Other) PMID:24793650; ter1-A1060C (nucleotide_mutation, Not assayed or wild type, Other) PMID:24793650; ter1-m3 (nucleotide_mutation, Not assayed or wild type, Electrophoretic mobility shift assay data) PMID:33378677; 5 more
- tgs1 (RNA methyltransferase Tgs1): tgs1delta (deletion, Co-immunoprecipitation experiment) PMID:42420319
- tra1 (SAGA complex, phosphatidylinositol pseudokinase subunit Tra1): tra1-2 (partial_amino_acid_deletion, Not assayed or wild type, Co-immunoprecipitation experiment) PMID:34686329; tra1-4 (partial_amino_acid_deletion, Not assayed or wild type, Co-immunoprecipitation experiment) PMID:34686329
- tri1 (CAF1 family ribonuclease): tri1delta (deletion, gel electrophoresis) PMID:24095277
- trt1 (telomerase reverse transcriptase Trt1): trt1delta::his3+ (disruption, Null, Co-immunoprecipitation experiment) PMID:29422503
- tti2 (protein Tti2): tti2+ (wild_type, Knockdown, Co-immunoprecipitation experiment) PMID:34686329
- uaf2 (U2 auxiliary factor small subunit Uaf2): uaf2-C149A (amino_acid_mutation, Not assayed or wild type, Other) PMID:15121844; uaf2-T45D,L47D (amino_acid_mutation, Not assayed or wild type, Other) PMID:15121844; uaf2-C18A (amino_acid_mutation, Not assayed or wild type, Other) PMID:15121844; 2 more
- zfs1 (zinc finger protein): zfs1-F349A/F387A (amino_acid_mutation, Not assayed or wild type, Enzyme assay data) PMID:30601114

Further genes annotated to more specific terms (4):
- nab2 (poly(A)-binding protein Nab2)
- tsn1 (translin)
- dis32 (3'-5'-exoribonuclease Dis32)
- cid1 (terminal uridylyltransferase Cid1)
